Organism: Homo sapiens
Source: Harmonizome dataset HMDB Metabolites of Enzymes
Set type: metabolite
Association: protein-metabolite associations by manual literature curation
Measurement: association by literature curation

Genes (108):
AKAP13, MOGAT2, PNLIPRP3, MOGAT3, LIPC, PLCE1, PLEKHM1, DGAT2L6, PRKD1, PRKCG, ROCK1, RAPGEF2, LIPG, CDS2, PRKCB, PRKCE, DGKK, STAC3, GAL3ST1, ARAF, PNLIP, PLCB3, ARHGAP45, RASGRP1, DGKI,
UNC13B, PLCB1, SGMS1, DAGLA, PRKCD, VAV2, TNS2, PLPP3, RAF1, DGKB, DAGLB, PLCB4, CDIPT, PLPP2, MOGAT1, UNC13A, PCYT1A, PLCG2, PRKD3, PRKCQ, PLCH2, PRKCI, PGS1, DEF8, CDC42BPA,
AGK, DGKH, KSR2, TRPC6, RASGRP4, DGKD, PNLIPRP1, PLCG1, CIT, ROCK2, PLEKHM3, PLCH1, DGKA, AWAT1, VAV3, DGKG, RASSF1, LIPE, PLCD1, PRKCA, LIPF, PRKCZ, PNPLA4, TRPC7, TRPC3,
DGAT2, PRKD2, SGMS2, PLCD4, UNC13C, CHPT1, PNPLA3, PLCZ1, CEL, CDS1, PITPNM1, PNLIPRP2, CDC42BPB, DGAT1, DGKE, MYO9B, AWAT2, PLPP1, ARHGAP29, PNPLA2, ARHGEF28, CDC42BPG, KSR1, RASGRP2, SLC27A1,
PLCB2, PLCD3, ARHGEF2, PRKCH, LPL, BRAF, GMIP, DGKQ

Gene list: DG(20:2n6/0:0/20:2n6)
Link: http://www.hmdb.ca/metabolites/HMDB56309
